Organism: Homo sapiens
Source: Enrichr library GO Biological Process 2026
Set type: genes annotated to a Gene Ontology biological process
Resource: http://www.geneontology.org/

Genes (77):
- GBP5 (guanylate binding protein 5)
- PSMA3 (proteasome 20S subunit alpha 3)
- PSMA6 (proteasome 20S subunit alpha 6)
- CITED1 (Cbp/p300 interacting transactivator with ED-rich tail 1)
- CD74 (CD74 molecule)
- PSMB9 (proteasome 20S subunit beta 9)
- DAPK3 (death associated protein kinase 3)
- CCL3 (C-C motif chemokine ligand 3)
- BST2 (bone marrow stromal cell antigen 2)
- TRIM21 (tripartite motif containing 21)
- ACOD1 (aconitate decarboxylase 1)
- AIF1 (allograft inflammatory factor 1)
- GCH1 (GTP cyclohydrolase 1)
- WNT5A (Wnt family member 5A)
- SLC11A1 (solute carrier family 11 member 1)
- KYNU (kynureninase)
- GBP4 (guanylate binding protein 4)
- PSMA2 (proteasome 20S subunit alpha 2)
- CALCOCO2 (calcium binding and coiled-coil domain 2)
- CCL2 (C-C motif chemokine ligand 2)
- PSMA1 (proteasome 20S subunit alpha 1)
- AQP4 (aquaporin 4)
- PSMA7 (proteasome 20S subunit alpha 7)
- RPL13A (ribosomal protein L13a)
- DNAJA3 (DnaJ heat shock protein family (Hsp40) member A3)
- CD47 (CD47 molecule)
- CASP1 (caspase 1)
- IL23R (interleukin 23 receptor)
- GBP1 (guanylate binding protein 1)
- CD58 (CD58 molecule)
- TLR2 (toll like receptor 2)
- SLC26A6 (solute carrier family 26 member 6)
- CXCL16 (C-X-C motif chemokine ligand 16)
- CRIPTO (cripto, EGF-CFC family member)
- DAPK1 (death associated protein kinase 1)
- FCAR (Fc alpha receptor)
- CALM1 (calmodulin 1)
- HLA-DPA1 (major histocompatibility complex, class II, DP alpha 1)
- CD200 (CD200 molecule)
- PSMA5 (proteasome 20S subunit alpha 5)
- PSMA4 (proteasome 20S subunit alpha 4)
- LGALS9 (galectin 9)
- GAPDH (glyceraldehyde-3-phosphate dehydrogenase)
- PSMB1 (proteasome 20S subunit beta 1)
- PSMB3 (proteasome 20S subunit beta 3)
- UBD (ubiquitin like modifier D)
- STAT1 (signal transducer and activator of transcription 1)
- TLR4 (toll like receptor 4)
- PDE12 (phosphodiesterase 12)
- IL12RB1 (interleukin 12 receptor subunit beta 1)
- SHFL (shiftless antiviral inhibitor of ribosomal frameshifting)
- GBP3 (guanylate binding protein 3)
- CCL5 (C-C motif chemokine ligand 5)
- EPRS1 (glutamyl-prolyl-tRNA synthetase 1)
- GBP6 (guanylate binding protein family member 6)
- IFITM2 (interferon induced transmembrane protein 2)
- SP100 (SP100 nuclear body protein)
- SIRPA (signal regulatory protein alpha)
- PIM1 (Pim-1 proto-oncogene, serine/threonine kinase)
- IFITM1 (interferon induced transmembrane protein 1)
- PSMB8 (proteasome 20S subunit beta 8)
- CAMK2A (calcium/calmodulin dependent protein kinase II alpha)
- GBP2 (guanylate binding protein 2)
- CYP27B1 (cytochrome P450 family 27 subfamily B member 1)
- IRF8 (interferon regulatory factor 8)
- NUB1 (negative regulator of ubiquitin like proteins 1)
- MEFV (MEFV innate immunity regulator, pyrin)
- SNCA (synuclein alpha)
- CIITA (class II major histocompatibility complex transactivator)
- PSMB2 (proteasome 20S subunit beta 2)
- PSMB4 (proteasome 20S subunit beta 4)
- SLC22A5 (solute carrier family 22 member 5)
- SYNCRIP (synaptotagmin binding cytoplasmic RNA interacting protein)
- GBP7 (guanylate binding protein 7)
- PSMB10 (proteasome 20S subunit beta 10)
- IFITM3 (interferon induced transmembrane protein 3)
- ZNF697 (zinc finger protein 697)

Set: Response to Type II Interferon (GO:0034341)
